Gene list: Fibroadenoma
Species: Homo sapiens
Database: Enrichr library DisGeNET
Set type: genes associated with a disease
Resource: https://www.disgenet.org

Genes (62):
ADAM9, ANAPC7, BCL2, BRMS1, CCL19, CDKN2A, CST6, CXCR1, CYP17A1, CYP1A1, DAXX, DNMT1, EDIL3, EIF4E, ERBB2, ESR1, ESR2, FBL, FGF1, FGFR4, FOSL1, FST, GJA1, HIC1, HMGA2,
IARS1, INHBA, KIT, KLK10, LASP1, MED12, MGMT, MIR10A, MMP11, MMP13, MMP2, MYC, NF1, PGR, PR@, PRAME, PRKG1, PRLR, PTEN, RARA, RASSF1, RB1, RHEB, RPE65, S100A6,
SAT2, SCGB1D2, SLC5A5, TERT, TP53, TP63, TWIST1, UVRAG, VDR, WNT2, WNT4, WNT7B
